Set: Negative Regulation of Plasma Membrane Bounded Cell Projection Assembly (GO:0120033)
Species: Homo sapiens
Database: Enrichr library GO Biological Process 2026
Set type: genes annotated to a Gene Ontology biological process
Resource: http://www.geneontology.org/

Genes (38):
- ABI3 (ABI family member 3)
- AKT1 (AKT serine/threonine kinase 1)
- ARHGAP24 (Rho GTPase activating protein 24)
- ARHGAP44 (Rho GTPase activating protein 44)
- CCL21 (C-C motif chemokine ligand 21)
- CCP110 (centriolar coiled-coil protein 110)
- CDK10 (cyclin dependent kinase 10)
- CEP128 (centrosomal protein 128)
- CEP97 (centrosomal protein 97)
- EVI5L (ecotropic viral integration site 5 like)
- EVL (Enah/Vasp-like)
- GDI2 (GDP dissociation inhibitor 2)
- HRG (histidine rich glycoprotein)
- KANK1 (KN motif and ankyrin repeat domains 1)
- KIF24 (kinesin family member 24)
- LIMA1 (LIM domain and actin binding 1)
- LIMK2 (LIM domain kinase 2)
- LPAR1 (lysophosphatidic acid receptor 1)
- LUZP1 (leucine zipper protein 1)
- MARCHF7 (membrane associated ring-CH-type finger 7)
- MPHOSPH9 (M-phase phosphoprotein 9)
- NRXN1 (neurexin 1)
- ODF2L (outer dense fiber of sperm tails 2 like)
- PFN2 (profilin 2)
- PLXNB3 (plexin B3)
- PRKCD (protein kinase C delta)
- RAP1GAP (RAP1 GTPase activating protein)
- SLIT2 (slit guidance ligand 2)
- SRGAP2C (SLIT-ROBO Rho GTPase activating protein 2C)
- STAP1 (signal transducing adaptor family member 1)
- TACSTD2 (tumor associated calcium signal transducer 2)
- TBC1D30 (TBC1 domain family member 30)
- TBC1D7 (TBC1 domain family member 7)
- TCHP (trichoplein keratin filament binding)
- TESK1 (testis associated actin remodelling kinase 1)
- TRIM32 (tripartite motif containing 32)
- WDR44 (WD repeat domain 44)
- YAP1 (Yes1 associated transcriptional regulator)
